Gene set: DPF1 human tf ARCHS4 coexpression
Species: Homo sapiens
Database: Enrichr library ARCHS4 TFs Coexp
Set type: genes whose expression correlates most with the named gene across public RNA-seq samples
Resource: http://amp.pharm.mssm.edu/archs4

Genes (299):
ABI2 AC002056.3 AC012454.4 ACOT7 ACTL6B ADD2 ADGRB2 ADGRL1 ANK2 ANKRD13B ANKRD36 ANKRD46 AP3B2 APBA1 APBA2 APBB1 APC2 APLP1 ARHGAP33 ARHGDIG ARK2C ARL3 ARNT2 ASRGL1 ASTN1
ATAT1 ATCAY ATL1 ATP1A3 ATP6V0A1 ATP6V0E2 ATP6V1G2 B4GALNT1 B4GALNT4 B4GAT1 BEX1 BEX2 BEX4 BMERB1 BRINP1 BRSK1 BRSK2 C18orf32 CACNB3 CACNG7 CACNG8 CADM4 CALY CARMIL3 CCDC112
CCDC184 CCDC24 CCDC30 CCDC90B CD200 CDH4 CDK5R1 CDK5R2 CELF3 CELF4 CELF5 CELSR3 CEP170 CERS1 CHD5 CHRNA4 CHRNA7 CLIP3 CNTFR CPT1C CRMP1 CSRNP3 CTNNA2 CTNND2 CTXN1
DCLK1 DCLK2 DCTN3 DIRAS1 DISP2 DLGAP1 DNER DPYSL3 DPYSL4 DPYSL5 DRAXIN DTX3 DUSP8 ELAVL2 ELAVL3 EN1 ENHO ENO2 FAM131B FAM171A2 FAXC FEZ1 FSD1 FXYD6 GABBR2
GALNT16 GAP43 GDAP1 GDAP1L1 GDI1 GFOD2 GLRA2 GNAO1 GNG2 GNG3 GNG4 GPC2 GPR162 GPR173 GPRIN1 GRIA2 GRIA4 GRIK2 GSTA4 HPCAL4 HSD11B1L HSDL1 INA JPH4 JPT1
KALRN KCNQ2 KIF1A KIF1B KIF21B KIF3A KIF3C KIF5C KIFAP3 KLC1 L1CAM LHFPL4 LIN7B LINC02210 LINGO1 LMTK3 LRRC49 LRRC4B LSAMP LY6H MAGED4 MAGED4B MAP1B MAP2 MAP6
MAPK10 MAPK8IP1 MAPK8IP2 MAPT MARCKSL1 MAST1 MATCAP1 MEIS3 MGAT5B MLLT11 MORN4 MPP2 MRPS17P1 MYT1L NACAD NAP1L3 NCAM1 NCAN NDN NDRG4 NFASC NGRN NLGN2 NLGN3 NMNAT2
NOL4 NOVA1 NPTXR NREP NRXN2 NRXN3 NSG2 NYAP1 OLFM1 PAFAH1B3 PAK3 PAK5 PALM PCSK1N PDZD4 PGBD5 PHACTR3 PHF21B PIANP PIK3R3 PJA1 PKIA PLPPR2 PNMA1 PNMA8A
PODXL2 POU3F3 PPFIA2 PPP2R2B PRR36 PRRT2 PSD PSD2 PTPN5 RAB3A RAB6B RALGPS1 RBFOX2 REEP1 REEP2 RGMA RGS12 RIMS3 RIMS4 RND2 RNF112 RNF157 RNFT2 RP11-382A20.3 RP11-586D19.1
RP3-403A15.5 RP5-878I13.1 RPS6KL1 RTF1 RTN1 RTN3 RUFY2 RUFY3 RUNDC3A RUNDC3B RUSC2 SAMD14 SBK1 SCAMP5 SCN3B SCRT2 SEPTIN3 SEZ6L2 SHISA7 SLC22A17 SLC32A1 SLC6A1 SLIT1 SLITRK1 SOBP
SP9 SRCIN1 SRGAP3 ST8SIA2 STMN1 STMN2 STMN3 STMN4 STOX2 STXBP1 SULT4A1 SV2A SVOP SYNGR3 SYP SYT1 SYT11 TAGLN3 TCEAL2 TERF2IP TLCD3B TMEM130 TMEM169 TMEM178B TMEM35A
TMEM59L TRIM36 TRIM46 TRIM73 TRO TTBK1 TTC3 TTC9B TUBA1A TUBB2B TUBB3 TYRO3 UCHL1 USP11 VSTM2A VSTM2B WASF1 XKR4 YWHAQ ZBTB8B ZCCHC12 ZNF382 ZNF536 ZNF713
